Organism: Danio rerio
Source: FishEnrichr library GO Cellular Component 2018
Set type: genes annotated to a Gene Ontology cellular component

Genes (22):
agk, coa3a, coq2, etfdh, mcu, mcur1, mpc1, mpc2a, mpc2b, pet100, sco2, slc25a19, slc25a3a, slc25a3b, smdt1b, timm17a, timm17b, timm23a, timm23b, tmem11, tmem177, uqcc3

Set: intrinsic component of mitochondrial inner membrane (GO:0031304)
